Cell type: Blood cells, Brain
Species: Mus musculus
Database: singleCellBase
Papers: Single-cell isoform RNA sequencing characterizes isoforms in thousands of cerebellar cells | Chronic Peripheral Inflammation Causes a Region-Specific Myeloid Response in the Central Nervous System
Tissue: Brain

Markers, PMID 30320766 (2):
- Hba-a1 (hemoglobin alpha, adult chain 1)
- Hbb-bs (hemoglobin, beta adult s chain)

Markers, PMID 32209470 (1):
- Pecam1 (platelet/endothelial cell adhesion molecule 1)
